# GO0006833 water transport

Organism: Mus musculus
Source: miEAA, miRWalk GO mature

microRNAs (4):
mmu-miR-181a-5p mmu-miR-340-5p mmu-miR-9-5p mmu-miR-96-5p
